Phenotype: resistance to chemicals: increased (idarubicin)
Species: Saccharomyces cerevisiae S288C
Database: Saccharomyces Genome Database phenotype annotations
Parent terms: is a resistance to chemicals: increased

Genes whose perturbation gives this phenotype (293):
- MRH4: null, homozygous diploid, competitive growth PMID:16738548
- UBA4: null, homozygous diploid, competitive growth PMID:16738548
- YNL109W: null, homozygous diploid, competitive growth PMID:16738548
- YDR114C: null, homozygous diploid, competitive growth PMID:16738548
- ATP7: null, homozygous diploid, competitive growth PMID:16738548
- MEF2: null, homozygous diploid, competitive growth PMID:16738548
- MSK1: null, homozygous diploid, competitive growth PMID:16738548
- YGL072C: null, homozygous diploid, competitive growth PMID:16738548
- YJL120W: null, homozygous diploid, competitive growth PMID:16738548
- COX18: null, homozygous diploid, competitive growth PMID:16738548
- RPL19A (60S ribosomal protein eL19 RPL19A): null, homozygous diploid, competitive growth PMID:16738548
- RSM22 (tRNA methyltransferase RSM22): null, homozygous diploid, competitive growth PMID:16738548
- MEF1 (Mef1p): null, homozygous diploid, competitive growth PMID:16738548
- MIG3: null, homozygous diploid, competitive growth PMID:16738548
- AIM29: null, homozygous diploid, competitive growth PMID:16738548
- COG5: null, homozygous diploid, competitive growth PMID:16738548
- YDR417C: null, homozygous diploid, competitive growth PMID:16738548
- NAM7: null, homozygous diploid, competitive growth PMID:16738548
- ISR1: null, homozygous diploid, competitive growth PMID:16738548
- YML009W-B: null, homozygous diploid, competitive growth PMID:16738548
- YOR309C: null, homozygous diploid, competitive growth PMID:16738548
- COA1: null, homozygous diploid, competitive growth PMID:16738548
- ATP11: null, homozygous diploid, competitive growth PMID:16738548
- PTK2: null, homozygous diploid, competitive growth PMID:16738548
- SYC1: null, homozygous diploid, competitive growth PMID:16738548
- CCM1: null, homozygous diploid, competitive growth PMID:16738548
- MAM33: null, homozygous diploid, competitive growth PMID:16738548
- RPS8A: null, homozygous diploid, competitive growth PMID:16738548
- COX15: null, homozygous diploid, competitive growth PMID:16738548
- SLA1: null, homozygous diploid, competitive growth PMID:16738548
- IMP2: null, homozygous diploid, competitive growth PMID:16738548
- SUR1: null, homozygous diploid, competitive growth PMID:16738548
- PFK1: null, homozygous diploid, competitive growth PMID:16738548
- YIL067C: null, homozygous diploid, competitive growth PMID:16738548
- RPL16A: null, homozygous diploid, competitive growth PMID:16738548
- GEP3: null, homozygous diploid, competitive growth PMID:16738548
- YME1: null, homozygous diploid, competitive growth PMID:16738548
- MRPS12: null, homozygous diploid, competitive growth PMID:16738548
- SUR2: null, homozygous diploid, competitive growth PMID:16738548
- PET117 (Pet117p): null, homozygous diploid, competitive growth PMID:16738548
- MTG1: null, homozygous diploid, competitive growth PMID:16738548
- PUS7: null, homozygous diploid, competitive growth PMID:16738548
- CBP2: null, homozygous diploid, competitive growth PMID:16738548
- KAP123: null, homozygous diploid, competitive growth PMID:16738548
- PET100: null, homozygous diploid, competitive growth PMID:16738548
- IRC14: null, homozygous diploid, competitive growth PMID:16738548
- PMP1: null, homozygous diploid, competitive growth PMID:16738548
- MRM1: null, homozygous diploid, competitive growth PMID:16738548
- CKA2 (casein kinase 2 catalytic subunit CKA2): null, homozygous diploid, competitive growth PMID:16738548
- RPL23A: null, homozygous diploid, competitive growth PMID:16738548
- MRPL16: null, homozygous diploid, competitive growth PMID:16738548
- MRP1: null, homozygous diploid, competitive growth PMID:16738548
- RPL16B: null, homozygous diploid, competitive growth PMID:16738548
- AEP1: null, homozygous diploid, competitive growth PMID:16738548
- PET54: null, homozygous diploid, competitive growth PMID:16738548
- COQ4: null, homozygous diploid, competitive growth PMID:16738548
- MRPL31: null, homozygous diploid, competitive growth PMID:16738548
- RPS23A: null, homozygous diploid, competitive growth PMID:16738548
- RPS4B: null, homozygous diploid, competitive growth PMID:16738548
- MSC1: null, homozygous diploid, competitive growth PMID:16738548
- LIP2: null, homozygous diploid, competitive growth PMID:16738548
- MRPL23: null, homozygous diploid, competitive growth PMID:16738548
- SLM5: null, homozygous diploid, competitive growth PMID:16738548
- SRP40: null, homozygous diploid, competitive growth PMID:16738548
- YNL184C: null, homozygous diploid, competitive growth PMID:16738548
- LCB3: null, homozygous diploid, competitive growth PMID:16738548
- COQ5: null, homozygous diploid, competitive growth PMID:16738548
- PET123: null, homozygous diploid, competitive growth PMID:16738548
- PRO2: null, homozygous diploid, competitive growth PMID:16738548
- RPS25A: null, homozygous diploid, competitive growth PMID:16738548
- RSM18: null, homozygous diploid, competitive growth PMID:16738548
- UPS1: null, homozygous diploid, competitive growth PMID:16738548
- YIL060W: null, homozygous diploid, competitive growth PMID:16738548
- IRC19: null, homozygous diploid, competitive growth PMID:16738548
- RML2: null, homozygous diploid, competitive growth PMID:16738548
- RPS0A: null, homozygous diploid, competitive growth PMID:16738548
- VPS72: null, homozygous diploid, competitive growth PMID:16738548
- ARP6: null, homozygous diploid, competitive growth PMID:16738548
- YPT31 (Rab family GTPase YPT31): null, homozygous diploid, competitive growth PMID:16738548
- GOS1: null, homozygous diploid, competitive growth PMID:16738548
- TOM70: null, homozygous diploid, competitive growth PMID:16738548
- COX7: null, homozygous diploid, competitive growth PMID:16738548
- RPS11B: null, homozygous diploid, competitive growth PMID:16738548
- HCR1 (translation initiation factor eIF3 core subunit j): null, homozygous diploid, competitive growth PMID:16738548
- LPD1 (dihydrolipoyl dehydrogenase): null, homozygous diploid, competitive growth PMID:16738548
- HTD2: null, homozygous diploid, competitive growth PMID:16738548
- BAS1 (Bas1p): null, homozygous diploid, competitive growth PMID:16738548
- YDL062W: null, homozygous diploid, competitive growth PMID:16738548
- GEP4: null, homozygous diploid, competitive growth PMID:16738548
- ALD6: null, homozygous diploid, competitive growth PMID:16738548
- COQ3: null, homozygous diploid, competitive growth PMID:16738548
- CBF1: null, homozygous diploid, competitive growth PMID:16738548
- BCS1: null, homozygous diploid, competitive growth PMID:16738548
- PIF1: null, homozygous diploid, competitive growth PMID:16738548
- YDL068W: null, homozygous diploid, competitive growth PMID:16738548
- PPZ1: null, homozygous diploid, competitive growth PMID:16738548
- MOD5: null, homozygous diploid, competitive growth PMID:16738548
- PET309: null, homozygous diploid, competitive growth PMID:16738548
- RPL9B: null, homozygous diploid, competitive growth PMID:16738548
- NEW1: null, homozygous diploid, competitive growth PMID:16738548
- RPL2A: null, homozygous diploid, competitive growth PMID:16738548
- RPL35B: null, homozygous diploid, competitive growth PMID:16738548
- DPH1: null, homozygous diploid, competitive growth PMID:16738548
- SSN2: null, homozygous diploid, competitive growth PMID:16738548
- MRPL17: null, homozygous diploid, competitive growth PMID:16738548
- PET112: null, homozygous diploid, competitive growth PMID:16738548
- CRD1: null, homozygous diploid, competitive growth PMID:16738548
- RSM7: null, homozygous diploid, competitive growth PMID:16738548
- RRT12: null, homozygous diploid, competitive growth PMID:16738548
- PPA2 (inorganic diphosphatase PPA2): null, homozygous diploid, competitive growth PMID:16738548
- RPL8B: null, homozygous diploid, competitive growth PMID:16738548
- RPL34A: null, homozygous diploid, competitive growth PMID:16738548
- RPS17B: null, homozygous diploid, competitive growth PMID:16738548
- MRPL7: null, homozygous diploid, competitive growth PMID:16738548
- MYG1: null, homozygous diploid, competitive growth PMID:16738548
- PET122: null, homozygous diploid, competitive growth PMID:16738548
- ABF2: null, homozygous diploid, competitive growth PMID:16738548
- VAC8: null, homozygous diploid, competitive growth PMID:16738548
- PIH1: null, homozygous diploid, competitive growth PMID:16738548
- FYV12: null, homozygous diploid, competitive growth PMID:16738548
- SWM2: null, homozygous diploid, competitive growth PMID:16738548
- RPS30A: null, homozygous diploid, competitive growth PMID:16738548
- IBA57: null, homozygous diploid, competitive growth PMID:16738548
- REG1 (protein phosphatase regulator REG1): null, homozygous diploid, competitive growth PMID:16738548
- RPL19B (60S ribosomal protein eL19 RPL19B): null, homozygous diploid, competitive growth PMID:16738548
- YIL054W: null, homozygous diploid, competitive growth PMID:16738548
- SWC3: null, homozygous diploid, competitive growth PMID:16738548
- RPL24A: null, homozygous diploid, competitive growth PMID:16738548
- RPL40A: null, homozygous diploid, competitive growth PMID:16738548
- RBK1: null, homozygous diploid, competitive growth PMID:16738548
- YPL062W: null, homozygous diploid, competitive growth PMID:16738548
- AEP2: null, homozygous diploid, competitive growth PMID:16738548
- RHB1: null, homozygous diploid, competitive growth PMID:16738548
- RPS29A: null, homozygous diploid, competitive growth PMID:16738548
- YCL001W-A: null, homozygous diploid, competitive growth PMID:16738548
- EFT2: null, homozygous diploid, competitive growth PMID:16738548
- RPS6B: null, homozygous diploid, competitive growth PMID:16738548
- ARD1: null, homozygous diploid, competitive growth PMID:16738548
- MSM1: null, homozygous diploid, competitive growth PMID:16738548
- ATP2: null, homozygous diploid, competitive growth PMID:16738548
- LDB19: null, homozygous diploid, competitive growth PMID:16738548
- YPL080C: null, homozygous diploid, competitive growth PMID:16738548
- ELP6 (Elongator subunit ELP6): null, homozygous diploid, competitive growth PMID:16738548
- CTP1: null, homozygous diploid, competitive growth PMID:16738548
- NOP13: null, homozygous diploid, competitive growth PMID:16738548
- ACL1 (ribosomal protein chaperone ACL1): null, homozygous diploid, competitive growth PMID:16738548
- RPS28A: null, homozygous diploid, competitive growth PMID:16738548
- RPL33B: null, homozygous diploid, competitive growth PMID:16738548
- RPS16A: null, homozygous diploid, competitive growth PMID:16738548
- AFG3: null, homozygous diploid, competitive growth PMID:16738548
- RPL17B: null, homozygous diploid, competitive growth PMID:16738548
- DSS1: null, homozygous diploid, competitive growth PMID:16738548
- ELP2: null, homozygous diploid, competitive growth PMID:16738548
- SWR1: null, homozygous diploid, competitive growth PMID:16738548
- SSN3: null, homozygous diploid, competitive growth PMID:16738548
- YPK1: null, homozygous diploid, competitive growth PMID:16738548
- COX20: null, homozygous diploid, competitive growth PMID:16738548
- PEX32: null, homozygous diploid, competitive growth PMID:16738548
- ERV14: null, homozygous diploid, competitive growth PMID:16738548
- SYO1: null, homozygous diploid, competitive growth PMID:16738548
- SKA1: null, homozygous diploid, competitive growth PMID:16738548
- THI6: null, homozygous diploid, competitive growth PMID:16738548
- TMA23: null, homozygous diploid, competitive growth PMID:16738548
- HMI1: null, homozygous diploid, competitive growth PMID:16738548
- MBP1: null, homozygous diploid, competitive growth PMID:16738548
- MRP51: null, homozygous diploid, competitive growth PMID:16738548
- ATP10: null, homozygous diploid, competitive growth PMID:16738548
- COX16: null, homozygous diploid, competitive growth PMID:16738548
- NOT3: null, homozygous diploid, competitive growth PMID:16738548
- NCS2: null, homozygous diploid, competitive growth PMID:16738548
- CSG2 (mannosylinositol phosphorylceramide synthase regulatory subunit): null, homozygous diploid, competitive growth PMID:16738548
- RPP1B: null, homozygous diploid, competitive growth PMID:16738548
- YDR230W: null, homozygous diploid, competitive growth PMID:16738548
- ATG15: null, homozygous diploid, competitive growth PMID:16738548
- MTM1: null, homozygous diploid, competitive growth PMID:16738548
- IRC13: null, homozygous diploid, competitive growth PMID:16738548
- AEP3: null, homozygous diploid, competitive growth PMID:16738548
- RPP2A (ribosomal protein P2 RPP2A): null, homozygous diploid, competitive growth PMID:16738548
- COQ9: null, homozygous diploid, competitive growth PMID:16738548
- MIP1: null, homozygous diploid, competitive growth PMID:16738548
- RPS24A (40S ribosomal protein eS24 RPS24A): null, homozygous diploid, competitive growth PMID:16738548
- TSR3: null, homozygous diploid, competitive growth PMID:16738548
- YML122C (uncharacterized protein): null, homozygous diploid, competitive growth PMID:16738548
- RSM19 (mitochondrial 37S ribosomal protein uS19m RSM19): null, homozygous diploid, competitive growth PMID:16738548
- MRPL22: null, homozygous diploid, competitive growth PMID:16738548
- YBL071C: null, homozygous diploid, competitive growth PMID:16738548
- MDM35: null, homozygous diploid, competitive growth PMID:16738548
- ATP4: null, homozygous diploid, competitive growth PMID:16738548
- MRP2 (mitochondrial 37S ribosomal protein uS14m MRP2): null, homozygous diploid, competitive growth PMID:16738548
- MTC7: null, homozygous diploid, competitive growth PMID:16738548
- KTI12: null, homozygous diploid, competitive growth PMID:16738548
- CYT1: null, homozygous diploid, competitive growth PMID:16738548
- MRPL33: null, homozygous diploid, competitive growth PMID:16738548
- VPS52: null, homozygous diploid, competitive growth PMID:16738548
- BRR1: null, homozygous diploid, competitive growth PMID:16738548
- VAM3: null, homozygous diploid, competitive growth PMID:16738548
- MRX14: null, homozygous diploid, competitive growth PMID:16738548
- NCS6: null, homozygous diploid, competitive growth PMID:16738548
- EUG1 (protein disulfide isomerase EUG1): null, homozygous diploid, competitive growth PMID:16738548
- MGR2 (Mgr2p): null, homozygous diploid, competitive growth PMID:16738548
- RPS21B: null, homozygous diploid, competitive growth PMID:16738548
- GLN3: null, homozygous diploid, competitive growth PMID:16738548
- YLL044W: null, homozygous diploid, competitive growth PMID:16738548
- MRPL25: null, homozygous diploid, competitive growth PMID:16738548
- YMR193C-A: null, homozygous diploid, competitive growth PMID:16738548
- PPT2 (holo-): null, homozygous diploid, competitive growth PMID:16738548
- SSN8: null, homozygous diploid, competitive growth PMID:16738548
- CIN4: null, homozygous diploid, competitive growth PMID:16738548
- ATS1: null, homozygous diploid, competitive growth PMID:16738548
- CBC2: null, homozygous diploid, competitive growth PMID:16738548
- RPL37B: null, homozygous diploid, competitive growth PMID:16738548
- HEL2: null, homozygous diploid, competitive growth PMID:16738548
- YNL170W: null, homozygous diploid, competitive growth PMID:16738548
- RTC6: null, homozygous diploid, competitive growth PMID:16738548
- HEM25: null, homozygous diploid, competitive growth PMID:16738548
- YCR087W: null, homozygous diploid, competitive growth PMID:16738548
- PTC6: null, homozygous diploid, competitive growth PMID:16738548
- RRG9: null, homozygous diploid, competitive growth PMID:16738548
- DBP3 (RNA-dependent ATPase DBP3): null, homozygous diploid, competitive growth PMID:16738548
- HPM1: null, homozygous diploid, competitive growth PMID:16738548
- ARF1 (Arf family GTPase ARF1): null, homozygous diploid, competitive growth PMID:16738548
- URE2 (glutathione peroxidase): null, homozygous diploid, competitive growth PMID:16738548
- RRG7 (Rrg7p): null, homozygous diploid, competitive growth PMID:16738548
- API2: null, homozygous diploid, competitive growth PMID:16738548
- MRPL24: null, homozygous diploid, competitive growth PMID:16738548
- YLR402W: null, homozygous diploid, competitive growth PMID:16738548
- SCO1: null, homozygous diploid, competitive growth PMID:16738548
- YGR219W: null, homozygous diploid, competitive growth PMID:16738548
- HER2: null, homozygous diploid, competitive growth PMID:16738548
- NOP12: null, homozygous diploid, competitive growth PMID:16738548
- YLR358C: null, homozygous diploid, competitive growth PMID:16738548
- RPS18B: null, homozygous diploid, competitive growth PMID:16738548
- CBP1: null, homozygous diploid, competitive growth PMID:16738548
- IKI3: null, homozygous diploid, competitive growth PMID:16738548
- CBS1: null, homozygous diploid, competitive growth PMID:16738548
- FYV7: null, homozygous diploid, competitive growth PMID:16738548
- SKY1: null, homozygous diploid, competitive growth PMID:16738548
- PET130: null, homozygous diploid, competitive growth PMID:16738548
- MRP21: null, homozygous diploid, competitive growth PMID:16738548
- SPS18: null, homozygous diploid, competitive growth PMID:16738548
- COX6: null, homozygous diploid, competitive growth PMID:16738548
- RMD9: null, homozygous diploid, competitive growth PMID:16738548
- MST1: null, homozygous diploid, competitive growth PMID:16738548
- GTF1: null, homozygous diploid, competitive growth PMID:16738548
- GPP1: null, homozygous diploid, competitive growth PMID:16738548
- RPL4A (60S ribosomal protein uL4 RPL4A): null, homozygous diploid, competitive growth PMID:16738548
- CEM1: null, homozygous diploid, competitive growth PMID:16738548
- MRPL28: null, homozygous diploid, competitive growth PMID:16738548
- CBP4: null, homozygous diploid, competitive growth PMID:16738548
- PHO80: null, homozygous diploid, competitive growth PMID:16738548
- MSW1: null, homozygous diploid, competitive growth PMID:16738548
- SND2: null, homozygous diploid, competitive growth PMID:16738548
- AIM10: null, homozygous diploid, competitive growth PMID:16738548
- RPS29B: null, homozygous diploid, competitive growth PMID:16738548
- MRPL32: null, homozygous diploid, competitive growth PMID:16738548
- PHO84: null, homozygous diploid, competitive growth PMID:16738548
- IMG2: null, homozygous diploid, competitive growth PMID:16738548
- BRP1: null, homozygous diploid, competitive growth PMID:16738548
- ELP3: null, homozygous diploid, competitive growth PMID:16738548
- RIP1: null, homozygous diploid, competitive growth PMID:16738548
- YPL102C: null, homozygous diploid, competitive growth PMID:16738548
- RPE1: null, homozygous diploid, competitive growth PMID:16738548
- HOS4 (Hos4p): null, homozygous diploid, competitive growth PMID:16738548
- RPS14A: null, homozygous diploid, competitive growth PMID:16738548
- YKL053W: null, homozygous diploid, competitive growth PMID:16738548
- RPL24B: null, homozygous diploid, competitive growth PMID:16738548
- PRS3: null, homozygous diploid, competitive growth PMID:16738548
- BMH1: null, homozygous diploid, competitive growth PMID:16738548
- COQ6 (putative N,N-dimethylaniline monooxygenase COQ6): null, homozygous diploid, competitive growth PMID:16738548
- RPS21A: null, homozygous diploid, competitive growth PMID:16738548
- RPL6A: null, homozygous diploid, competitive growth PMID:16738548
- IST3: null, homozygous diploid, competitive growth PMID:16738548
- TMA20: null, homozygous diploid, competitive growth PMID:16738548
- MGM101: null, homozygous diploid, competitive growth PMID:16738548
- RPL36A: null, homozygous diploid, competitive growth PMID:16738548
- RPS30B: null, homozygous diploid, competitive growth PMID:16738548
- MCT1: null, homozygous diploid, competitive growth PMID:16738548
- VID28: null, homozygous diploid, competitive growth PMID:16738548
- MAL31: null, homozygous diploid, competitive growth PMID:16738548
- YOR200W: null, homozygous diploid, competitive growth PMID:16738548
- MRPS28: null, homozygous diploid, competitive growth PMID:16738548
- MDM34 (ERMES complex subunit MDM34): null, homozygous diploid, competitive growth PMID:16738548
- UBP3: null, homozygous diploid, competitive growth PMID:16738548
- RPL8A: null, homozygous diploid, competitive growth PMID:16738548
- NPP1: null, homozygous diploid, competitive growth PMID:16738548
- RPL6B: null, homozygous diploid, competitive growth PMID:16738548
- SNC2: null, homozygous diploid, competitive growth PMID:16738548
- YCR050C: null, homozygous diploid, competitive growth PMID:16738548
- LYS9: null, homozygous diploid, competitive growth PMID:16738548
- RPS28B: null, homozygous diploid, competitive growth PMID:16738548
- YNL120C: null, homozygous diploid, competitive growth PMID:16738548
- PEP7: null, homozygous diploid, competitive growth PMID:16738548
- RPL9A: null, homozygous diploid, competitive growth PMID:16738548
